PVQR
Caenorhabditis elegans, WormBase anatomy annotations

Interneuron, projects along ventral cord to ring

Identifier: WBbt:0004074
Parent terms: is a lumbar right ganglion neuron; is a PVQ

Genes expressed here (66):
- gpa-11 (Guanine nucleotide-binding protein alpha-11 subunit): uncertain, WBPaper00060815
- glr-1 (Glutamate receptor 1): WBPaper00004567; WBPaper00002308; WBPaper00002309
- ceh-5 (Homeobox protein ceh-5): WBPaper00059932
- lin-41 (Protein lin-41): WBPaper00061922
- frpr-18 (FMRFamide peptide receptor frpr-18): WBPaper00050063
- acr-2 (Acetylcholine receptor subunit beta-type acr-2): WBPaper00035548
- asic-1 (Degenerin-like protein asic-1): WBPaper00032385; WBPaper00064563
- ugt-50 (Putative UDP-glucuronosyltransferase ugt-50;UDP-glucuronosyltransferase;glucuronosyltransferase): WBPaper00024994
- nlp-17 (Neuropeptide-Like Protein): WBPaper00065568
- eat-4 (Major facilitator superfamily (MFS) profile domain-containing protein;putative vesicular glutamate transporter eat-4): WBPaper00044482; WBPaper00060815
- gpa-9 (Guanine nucleotide-binding protein alpha-9 subunit): WBPaper00003465
- dkf-2 (Serine/threonine-protein kinase dkf-2): WBPaper00035080
- zig-5 (Zwei Ig domain protein zig-5): WBPaper00005064
- chdp-1 (Calponin homology domain-containing protein): WBPaper00049835
- lin-11 (Protein lin-11): WBPaper00003025; WBPaper00004906; WBPaper00060123; 1 more
- ceh-9 (Homeobox protein ceh-9): uncertain, WBPaper00060815
- mir-234 (ncRNA): WBPaper00056892
- dcar-1 (G-protein coupled receptors family 1 profile domain-containing protein): WBPaper00040441; WBPaper00045575
- gcy-12 (Receptor-type guanylate cyclase gcy-12): WBPaper00048635
- npr-11 (Putative neuropeptide Y receptor 11): WBPaper00059878
- coq-8 (Atypical kinase coq-8, mitochondrial): WBPaper00027036
- qui-1 (Protein qui-1): WBPaper00006481; WBPaper00062520
- dop-1 (Dopamine receptor 1): WBPaper00006180
- ser-1 (G-protein coupled receptors family 1 profile domain-containing protein): WBPaper00028900
- hlh-14 (Helix-loop-helix protein 14): WBPaper00006354; WBPaper00039776
- srg-32 (Serpentine receptor class gamma): WBPaper00053510; WBPaper00060815
- fmi-1 (Cadherin EGF LAG seven-pass G-type receptor fmi-1): WBPaper00037648; WBPaper00041941
- lgc-57 (Glycine receptor subunit beta-type 4): WBPaper00015370; WBPaper00060815
- mpz-1 (PDZ domain-containing protein): WBPaper00028370
- nhr-83 (pseudo): WBPaper00003754
- inx-19 (Innexin-19): WBPaper00029404; WBPaper00041675
- dop-6 (G-protein coupled receptors family 1 profile domain-containing protein): WBPaper00050525; WBPaper00060815
- vab-15 (Homeobox protein vab-15): WBPaper00060123 | uncertain, WBPaper00029055
- sax-3 (Protein sax-3): WBPaper00002997; WBPaper00060815
- C15C8.4 (Alpha-2-macroglobulin RAP C-terminal domain-containing protein): uncertain, WBPaper00060815
- unc-6 (Netrin unc-6): WBPaper00002378
- ntr-1 (G-protein coupled receptors family 1 profile domain-containing protein;Nematocin receptor 1): WBPaper00041684
- egl-47 (putative G-protein coupled receptor egl-47): WBPaper00024411
- uig-1 (PH domain-containing protein;Protein vav): WBPaper00056704
- ser-3 (G-protein coupled receptors family 1 profile domain-containing protein): WBPaper00028562
- acr-15 (Acetylcholine receptor subunit alpha-type acr-15): WBPaper00028761
- ace-2 (Carboxylic ester hydrolase): WBPaper00006040
- unc-53 (Adapter protein unc-53;Calponin-homology (CH) domain-containing protein): WBPaper00005353
- ceh-43 (Homeobox domain-containing protein;Homeobox protein ceh-43): WBPaper00004947; WBPaper00060123
- dgn-1 (Dystroglycan 1): WBPaper00040693
- gpa-14 (Guanine nucleotide-binding protein alpha-14 subunit): WBPaper00003465
- dkf-1 (Serine/threonine-protein kinase dkf-1): WBPaper00027322
- snf-11 (Transporter): WBPaper00024600
- nmgp-1 (Neuronal Membrane GlycoProtein): WBPaper00062210
- ntr-2 (Nematocin receptor 2): WBPaper00041684
- unc-36 (Voltage-dependent calcium channel unc-36): WBPaper00027747
- lips-7 (LIPaSe related;Triacylglycerol lipase): uncertain, WBPaper00046138
- ceh-14 (LIM/homeobox protein ceh-14): WBPaper00003981; WBPaper00042307; WBPaper00060123; 1 more
- snet-1 (Protein snet-1): WBPaper00037677
- npr-17 (putative G-protein coupled receptor C06G4.5): WBPaper00036369
- del-9 (DEgenerin Like): WBPaper00064653
- srv-32 (G-protein coupled receptors family 1 profile domain-containing protein): WBPaper00053510; WBPaper00060815
- glr-5 (GLutamate Receptor family (AMPA)): WBPaper00004567
- unc-73 (CRAL-TRIO domain-containing protein;DH domain-containing protein;Rho guanine nucleotide exchange factor 26;Triple functional domain protein): WBPaper00026785
- zag-1 (Zinc finger E-box-binding homeobox protein zag-1): WBPaper00055360; WBPaper00060123
- pxn-2 (Peroxidasin homolog pxn-2): WBPaper00037647
- npr-2 (G-protein coupled receptors family 1 profile domain-containing protein): WBPaper00046166
- sra-6 (Serpentine receptor class alpha-6): WBPaper00002314; WBPaper00005633; WBPaper00050713; 1 more
- cam-1 (Tyrosine-protein kinase receptor cam-1): WBPaper00003851; WBPaper00053172
- pdfr-1 (Calcitonin receptor-like protein 1): uncertain, WBPaper00041718
- mir-124 (ncRNA): WBPaper00035973

Genes expressed here: WBPaper00060815 (5):
gpa-18, acr-5, acc-2, arrd-4, flp-26

Genes expressed here: WBPaper00034741 (5):
- inx-7 (Innexin;Innexin-7)
- unc-7 (Innexin;Innexin unc-7)
- inx-3 (Innexin-3)
- inx-13 (Innexin)
- unc-9 (Innexin;Innexin unc-9)

Genes expressed here: WBPaper00053510 (5):
- str-84 (Serpentine receptor class r-10)
- sru-17 (Serpentine Receptor, class U)
- sre-4 (Serpentine Receptor, class E (Epsilon))
- srh-277 (Serpentine Receptor, class H)
- sri-1 (Serpentine Receptor, class H)

Genes expressed here: WBPaper00060123 (16):
ceh-82 ceh-48 irx-1 pros-1 ceh-44 ceh-30 ceh-39 ceh-58 ceh-38 ceh-41 ceh-74 ceh-21 ceh-88 ceh-18 ceh-89 ceh-100
